Disease: hypogonadotropic hypogonadism 6 with or without anosmia
Species: Homo sapiens
Database: GenCC gene-disease validity submissions
Identifier: MONDO:0012988

Genes (1):
- FGF8 (fibroblast growth factor 8): strong (autosomal dominant, Ambry Genetics); strong (autosomal dominant, Labcorp Genetics (formerly Invitae)) PMID:251480 PMID:17360555; strong (autosomal dominant, PanelApp Australia) PMID:18596921 PMID:20463092
